Gene list: PMC7415402-oncotarget-11-2995-s004.xlsx-EWS-FLI1 Type 1 Vs Type 2-Gene Symbol FLI1
Species: Homo sapiens
Database: Enrichr library Rummagene transcription factors
Study: PMC7415402
Set type: gene sets mined from supplementary tables of open-access papers
Resource: https://rummagene.com/

Genes (871):
AARS1, ABCC1, ABCD3, ABCE1, ABHD6, ACAT1, ACLY, ACSL3, ACTA1, ACTA2, ACTB, ACTBL2, ACTG1, ACTN1, ACTN2, ACTN4, ACTR1A, ACTR1B, ACTR2, ACTR3, ADAM10, ADAMTS4, ADGRE2, ADGRE5, ADGRG2,
AGPS, AGRN, AHCY, AHNAK, AHSG, AIMP2, AK2, AKR1A1, AKR1B1, AKR7A2, AKR7A3, AKR7L, ALCAM, ALDH1A1, ALDOA, ALDOC, AMER2, ANO6, ANP32E, ANPEP, ANXA1, ANXA11, ANXA2, ANXA2P2, ANXA4,
ANXA6, ANXA7, AP1B1, AP2A1, AP2A2, AP2B1, AP3D1, APRT, ARF3, ARF5, ARF6, ARHGDIA, ARHGDIB, ARPC1B, ARPC3, ASNS, ASS1, ATIC, ATP11C, ATP1A1, ATP1A2, ATP1A3, ATP1A4, ATP1B3, ATP2A1,
ATP2A2, ATP2A3, ATP2B1, ATP2B2, ATP2B3, ATP2B4, ATP4A, ATP5F1A, ATP5F1B, ATP6V0D1, ATP6V1A, ATXN10, B2M, BAG2, BANF1, BASP1, BCAP31, BSG, BTBD17, BUB3, C1QBP, C3, C4A, C4B, C4B_2,
C8B, C9, CACNA2D1, CAD, CALR, CALU, CAND1, CANX, CAP1, CAPG, CAPN2, CAPNS1, CAPRIN1, CAPZA1, CAPZB, CASK, CAV1, CBR1, CBR3, CCT2, CCT3, CCT4, CCT5, CCT6A, CCT7,
CCT8, CD59, CD81, CD99, CDC37, CDC42, CDK1, CES1, CES1P1, CFL1, CFL2, CHORDC1, CKAP4, CKB, CLEC3B, CLGN, CLIC1, CLIC4, CLTC, CNN2, CNN3, CNP, CNPY2, COL1A2, COL6A1,
COL6A3, COPA, COPG1, COPG2, COPS6, CORO1A, CORO1B, CORO1C, COX5A, CPNE1, CPNE3, CRIP2, CRMP1, CS, CSE1L, CSNK2A1, CSNK2A2, CSNK2A3, CSNK2B, CSRP1, CTNNA1, CTNNB1, CTNND1, CXADR, CYB5R3,
CYFIP1, DARS1, DBN1, DCTN1, DCTN2, DDAH2, DDB1, DDOST, DDX1, DDX21, DDX3X, DDX3Y, DDX5, DENR, DHX9, DIP2B, DLAT, DLD, DLG1, DLG2, DNAJA1, DNAJA2, DNAJC10, DNM1L, DNM2,
DPP3, DPYSL2, DSG1, DSP, DYNC1H1, DYNC1I2, DYNLL1, ECHS1, EDC3, EDC4, EDIL3, EEF1A1, EEF1A1P5, EEF1A2, EEF1B2, EEF1D, EEF1G, EEF2, EFNB1, EFTUD2, EGFL7, EHD1, EIF2B2, EIF2S1, EIF2S3,
EIF2S3B, EIF3A, EIF3B, EIF3F, EIF3G, EIF3H, EIF3I, EIF3L, EIF4A1, EIF4A2, EIF4B, EIF4G1, EIF5A, EIF5A2, EIF5AL1, EIF5B, EIF6, ENAH, ENG, ENO1, ENO2, ENO3, ENPEP, ENPP1, EPB41,
EPB41L2, EPHA2, EPHA4, EPHB3, EPHB4, EPHX1, EPRS1, ERLIN1, ERLIN2, ERO1A, ERP29, ERP44, ESD, ESYT1, EVA1B, EZR, F11R, F2, F5, FABP5, FABP5P3, FAM171A2, FASN, FAT4, FCGRT,
FERMT2, FERMT3, FH, FKBP4, FLG2, FLNA, FLNB, FLNC, FLOT1, FN1, FSCN1, FTH1, FTL, G6PD, GALNT2, GANAB, GAPDH, GART, GC, GCN1, GDF6, GDI1, GDI2, GFPT1, GJA1,
GLG1, GLIPR2, GLO1, GMFB, GMPS, GNA11, GNA14, GNAI1, GNAI2, GNAI3, GNAL, GNAQ, GNAS, GNB1, GNB2, GNB4, GOT2, GPC2, GPI, GRK5, GSN, H1-1, H1-2, H1-3, H1-4,
H1-5, H1-6, H2AC21, H2AX, H2BC1, H2BC13, H2BC5, H3-3A, H3-5, HABP2, HACD3, HADH, HADHA, HDAC2, HINT1, HNRNPA1, HNRNPA1L2, HNRNPA1L3, HNRNPA2B1, HNRNPC, HNRNPCL1, HNRNPCL2, HNRNPCL4, HNRNPD, HNRNPF,
HNRNPH1, HNRNPH2, HNRNPK, HNRNPL, HNRNPM, HNRNPU, HRNR, HSD17B10, HSD17B2, HSD17B4, HSP90AA1, HSP90AA4P, HSP90AB1, HSP90AB3P, HSP90B1, HSP90B2P, HSPA1L, HSPA2, HSPA4, HSPA4L, HSPA5, HSPA8, HSPA9, HSPB1, HSPD1,
HSPE1, HSPG2, HSPH1, HUWE1, HYOU1, IARS1, ICAM1, IDH2, IGF2BP1, IGF2R, IGSF3, IGSF8, ILK, IMMT, IMPDH2, IPO4, IPO5, IPO7, IPO9, IQGAP1, ISG15, ITGA1, ITGA5, ITGAV, ITGB1,
ITGB2, ITGB3, ITM2A, JAK1, JAM3, JUP, KDSR, KIF5A, KIF5B, KIF5C, KIRREL1, KPNB1, KRAS, KRT1, KRT10, KRT14, KRT16, KRT17, KRT2, KRT5, KRT6A, KRT6B, KRT6C, KRT75, KRT77,
KRT79, L1CAM, LAMA5, LAMC1, LAMTOR1, LASP1, LCP1, LDHA, LDHB, LETM1, LGALS1, LGALS3BP, LIN7A, LLGL1, LMAN1, LMAN2, LONP1, LRATD2, LRPPRC, LSAMP, M6PR, MACROH2A1, MACROH2A2, MAP4K4, MAPRE1,
MAPT, MARCKS, MARCKSL1, MATR3, MCTS1, MDH1, MDH2, MDK, MFGE8, MLEC, MMP14, MPZL1, MRPL1, MRPL41, MSN, MT-CO2, MT1X, MT2A, MTCH2, MTHFD1, MTPN, MVP, MYH10, MYH11, MYH9,
MYL12A, MYL12B, MYL6, MYO10, MYO1C, MYO1D, NAMPT, NAP1L1, NAP1L4, NAPA, NARS1, NCAM2, NCKAP1, NCLN, NCSTN, NDUFA5, NGFR, NIBAN1, NID1, NME1, NME1-NME2, NME2, NME2P1, NONO, NPM1,
NPTN, NPY1R, NRAS, NUCB1, NUCLEOLIN, NUDC, NUDT5, OLA1, OLFML3, P4HA1, P4HB, PA2G4, PABPC1, PABPC3, PABPC4, PAFAH1B1, PAICS, PALM3, PARK7, PARP1, PCBP1, PCBP2, PCBP3, PDCD6, PDCD6IP,
PDIA3, PDIA4, PDIA6, PDLIM5, PEBP1, PEF1, PELP1, PFAS, PFKP, PFN1, PGAM1, PGAM4, PGAM5, PGD, PGK1, PGK2, PGRMC1, PGRMC2, PHB1, PHB2, PHGDH, PHOSPHO1, PHPT1, PKM, PLEC,
PLG, PLIN3, PLS1, PLS3, PLXNB2, POR, PPA1, PPIA, PPIB, PPIF, PPP1CA, PPP1CB, PPP1CC, PPP1R12A, PPP2CA, PPP2R1A, PPP2R1B, PPP3CA, PPP3CB, PRDX1, PRDX2, PRDX4, PRDX6, PRKAA1, PRKAA2,
PRKAR2A, PRKCA, PRKCB, PRKCSH, PRKDC, PRMT5, PSAP, PSAT1, PSMA4, PSMA6, PSMA7, PSMB1, PSMC2, PSMC3, PSMC4, PSMC5, PSMC6, PSMD1, PSMD11, PSMD12, PSMD13, PSMD14, PSMD2, PSMD3, PSMD7,
PSME1, PSME2, PTGES3, PTGFRN, PTK7, PTPN13, PTPRD, PTPRF, PTPRS, PYCR1, RAB10, RAB11B, RAB14, RAB1A, RAB1B, RAB1C, RAB2A, RAB35, RAB5C, RAB7A, RAC1, RACK1, RAD23B, RALA, RALB,
RAN, RANBP1, RAP1A, RAP1B, RAP1BL, RAP2B, RARS1, RCN1, RCN2, RDX, RHEB, RHOA, RHOC, RHOG, RNH1, ROBO2, RP2, RPL10A, RPL12, RPL13, RPL13A, RPL14, RPL15, RPL17, RPL18,
RPL18A, RPL21, RPL22, RPL23, RPL24, RPL27, RPL27A, RPL28, RPL3, RPL30, RPL32, RPL35A, RPL36A, RPL36AL, RPL38, RPL4, RPL5, RPL6, RPL7, RPL7A, RPL8, RPL9, RPLP0, RPLP0P6, RPLP1,
RPLP2, RPN1, RPN2, RPS11, RPS12, RPS13, RPS14, RPS16, RPS18, RPS19, RPS2, RPS23, RPS24, RPS26, RPS26P11, RPS27A, RPS28, RPS3, RPS3A, RPS4X, RPS5, RPS6, RPS7, RPS8, RPSA,
RPSA2, RRAS2, RRM1, RSU1, RTCB, RTN3, RUVBL1, RUVBL2, S100A10, S100A11, SBSN, SCAMP3, SCCPDH, SCRIB, SDCBP, SDHA, SEPTIN7, SEPTIN9, SERBP1, SERPINF1, SERPINH1, SFPQ, SHMT2, SIRPA, SIRPB1,
SIRPG, SLC16A1, SLC1A4, SLC1A5, SLC23A2, SLC25A22, SLC25A3, SLC25A31, SLC25A4, SLC25A5, SLC29A1, SLC34A2, SLC38A2, SLC39A6, SLC3A2, SLC43A3, SLC44A1, SLC5A6, SLC7A5, SNAP23, SNAP25, SND1, SNRNP200, SNRPD3, SNX18,
SOD1, SORD, SPCS2, SPTAN1, SRI, SRP68, SRP72, SSBP1, ST13, ST13P4, ST13P5, STAT1, STIP1, STK24, STK26, STMN1, STOM, STOML2, STRAP, STX4, SUPT16H, SURF4, SYNCRIP, SYNPR, TAGLN2,
TBCA, TCP1, TEX10, TF, TFRC, THBS1, THY1, TIGAR, TKT, TLN1, TLN2, TMCO1, TMED10, TMED4, TMED9, TMEM165, TMEM43, TMOD3, TMPO, TNC, TNFRSF10A, TNFRSF10B, TNFRSF10C, TNFRSF10D, TOMM40,
TOMM70, TOP1, TPI1, TPM1, TPM2, TPM3, TPM4, TPP2, TPT1, TPT1P8, TRAP1, TRIM25, TRIM28, TSPAN4, TSPAN9, TTYH3, TUBA1A, TUBA1B, TUBA1C, TUBA4A, TUBA8, TUBAL3, TUBB, TUBB1, TUBB2A,
TUBB2B, TUBB3, TUBB4A, TUBB4B, TUBB6, TUBG1, TUFM, TXNDC5, TXNRD1, UBA1, UBA52, UBR4, UCHL1, UGDH, UGGT1, UPF1, UQCRC1, UQCRC2, USP14, USP5, VAMP2, VAMP3, VAPA, VARS1, VASP,
VAT1, VCL, VCP, VDAC1, VDAC2, VIM, VTN, WARS1, WASF2, WDR1, XRCC5, XRCC6, YARS1, YBX1, YBX3, YES1, YWHAB, YWHAE, YWHAG, YWHAQ, YWHAZ
